Transcription factor: SP1 (Sp1 transcription factor)
Species: Homo sapiens
Database: ChEA3, GTEx co-expression library
Content: the 300 genes whose expression follows the factor's most closely across GTEx samples

Co-expressed genes (300):
N4BP1, CASP2, MCM9, DHX8, RNF135, KDM5A, ATP11B, MOCS2, SCYL3, ZSCAN25, OTUD6B-AS1, CCDC92, PTBP3, NGRN, ZNF428, IQGAP1, NIPBL, WASF2, PARK7, ELF1, CCDC106, CMC2, STAT6, NDUFB8, TET2,
DCLRE1C, NRSN2, CDIP1, ERI3, SNHG33, MORN4, FDX2, TUT7, ACAP2, GNAI3, DYNLL2, CHST10, CDK12, KHNYN, TMEM154, OCIAD1, STK38, NDUFA5, MAGEH1, LRP10, DUSP11, STOML1, DNAL1, PPP1R3F, NKIRAS1,
SERP2, MRFAP1, DTX2, ARL3, WDR26, CAMTA1, RTL8C, BRWD3, DCLK2, ZBTB7B, BEX3, MAML3, ZNF800, UROS, RCOR1, HABP4, ZDHHC5, RNF169, ABHD14A, TMEM126B, ATAD2B, FN3K, AQR, MAP3K1, ATP7A,
KLF3, SNU13, PGM2, ATPAF1, PIN1, NBEAL2, ABI2, BMERB1, ZNF667-AS1, BEX4, MEGF8, ATXN3, RNPEP, PFN2, PKN2, SNRNP25, ZNF561, RAB35, ATP6V0E2, TCEAL2, RUFY1, HDGFL3, CD44, MAP6, GNAO1,
GET1, PLP2, LTB4R, NALCN, BAZ1A, ALG6, TCEA2, KLF8, GLRB, CLIC1, ZNF398, ZNF217, STK24, MPZL3, DPYSL4, MAP9, REEP2, B4GAT1, SCAMP2, TP53, CMTM6, KDM6A, GID8, FAM219A, USP11,
KIFAP3, PALM2AKAP2, SCOC, LINS1, RIPK1, LRRC4B, VAV3, APOO, RPS6KL1, MAPK10, ARF6, IKBKB, GPBP1L1, IRAK4, MOAP1, HDDC2, TSPAN14, DAPP1, BRD3OS, SNPH, REEP4, NOVA2, KIF1A, BEX2, C18orf32,
BRSK1, SELENOW, NAT14, CRYBG1, TTC7B, SOD1, CHST1, SETDB1, HBP1, RREB1, MAPRE3, MPP2, PNMA8A, ANKHD1, TRIP4, TLCD5, MBD2, ARNT2, CCDC174, PREPL, SIRT7, ASTN1, MAP1LC3A, FBXO46, WSB2,
MSL2, ARHGEF9, SKP1, NUMB, STMN3, PPP4R3A, BACH1, EFNA4, MTA2, NCAM1, PCF11, ATP5MJ, SMARCD2, COXFA4, BEX5, SYT11, B3GALNT1, SPG11, ARFGEF1, LINC00882, DGKA, C1orf122, TTBK1, TERF2IP, LRRC57,
GTF3C2, TMA7, PDCD6IP, SUDS3, TSR2, YWHAE, PPP2R2B, TUSC2, SERGEF, PRRG4, C1orf216, RIMKLA, DUSP8, DNM1L, GDAP1, WDR7, TCEAL7, MAPK9, PCDH9, BEX1, KAT6A, HMGCLL1, GABRB3, REST, FAM169A,
CTNND2, SLC25A43, NR4A2, MORC3, PPFIA2, TRADD, FAIM2, CADM2, VPS4B, MYCBP, TSPO, PGBD5, ATCAY, ZNF771, ZNF701, NCBP3, CASD1, GDF11, CACNG7, POLR2K, GRN, ZNF853, MAP1A, CPT1C, ADAM23,
ANKS1B, TSPAN7, RNFT2, ADGRB2, TMEM9, PHYHIPL, NALF1, AMMECR1, DPF1, SOBP, COPS9, ABAT, ANK2, EID1, NDFIP1, GRIA3, KHDC1, WASF3, HCN2, SMARCD3, EID2B, RAB6B, GCSH, PPP4R1, CPE,
TAGLN3, RIMS4, IGIP, KIFBP, DYNC1I1, FAM168A, ARPC2, FBLL1, BRINP1, ZNF542P, DLG4, KANSL1, RAB3D, DSCAM, MAPK13, ATXN10, LARP6, CASKIN1, MARK2, GPRASP3, RARG, NRSN1, PFDN2, ASPHD1, MOB1A
